Organism: Mus musculus
Source: RegNetwork

Targets (322):
6820408C15Rik, Abcc12, Acap1, Accs, Ache, Acrbp, Actr3b, Adgrl1, Ahdc1, AI593442, Aldh1a1, Alox5ap, Amot, Ankrd52, Ap2m1, Apbb1, Apbb3, Aplp1, Arap3, Arid3b, Ark2c, Arl4d, Arpc4, Asic1, Asxl1,
Atn1, Atosb, Atp1a3, Atxn7l3, Aurkaip1, B3gat3, B4galt3, Bag1, Bap1, Baz2a, BC017647, BC037034, BC051628, Bcan, Bmf, Cabcoco1, Cad, Cadm3, Calm1, Capzb, Carmil3, Catsperz, Cck, Ccl4, Cd177,
Cd59b, Cdc42, Cdc42se1, Cdkn1a, Cdo1, Ceacam1, Celf2, Celsr2, Chd3, Chga, Chtf8, Cimap1c, Cln3, Clpsl2, Cnbp, Cops4, Cops7b, Cplane1, Cpt1c, Crhr1, Crtap, Crtc2, Crygf, Cryl1, Csf1,
Ctdnep1, Ctsf, Dapk1, Ddr2, Ddx52, Def6, Dennd2d, Des, Dgat1, Dlgap3, Dnm1, Drap1, Drg1, Dyrk1b, Eef2k, Ehmt2, Elk1, En1, Enc1, Entrep3, Erc1, Erf, Eri3, Exoc3l2, Fam161a,
Fam53c, Fbrs, Fbxo38, Fbxo4, Fcgbp, Fgfr3, Fggy, Fmod, Frmd4a, Frmpd1, Furin, Fut8, Fuz, Fzd8, Gabarap, Gap43, Gapt, Gjb1, Gnai2, Golph3, Gorasp1, Gpr63, Gprc5c, Gpx5, Gramd1a,
Grik5, Grin1, Grm7, Grxcr2, Gtf2e2, Gtf2i, H13, Hamp, Hdac3, Hddc3, Hey1, Hmbox1, Hmga1, Hoxa11, Hsf4, Hspa1l, Hsph1, Il11ra1, Il11ra2, Ilf3, Impdh1, Inpp5j, Ipo11, Irf2bp1, Itsn1,
Izumo1, Kat6a, Kcnc4, Kcnmb4, Kdm2a, Klc2, Krt4, L1cam, Lrp1, Lrrc40, Lrrn2, Ltbp2, Ltf, Ly6h, Lyg1, Lypd3, Lypd5, Lypla2, Lyzl1, Mad2l2, Map1lc3a, Map7d1, Mapk7, Mark2, Mepce,
Mllt6, Mme, Mmp11, Mov10, Mras, Mtcp1, Mtf1, Mtmr9, Mybl2, Mypop, Nav1, Nbeal2, Ndel1, Ndst1, Ndufc2, Nebl, Nedd4l, Ngf, Nkx2-2, Nnat, Nr1h2, Numbl, Odc1, Orai1, P4ha2,
Pa2g4, Paqr7, Parp16, Patz1, Pbx2, Pcif1, Pde2a, Pds5b, Pdzd2, Peli3, Per1, Pfn2, Phf1, Phf23, Pick1, Pkia, Pla2g15, Pla2g6, Ppargc1b, Ppp2r5b, Prkra, Psmd3, Psme3, Rab5b, Rad23a,
Rad54l2, Rasl10b, Rcbtb1, Reg3g, Rell2, Rgs14, Rhoc, Rit2, Rnasek, Rnf43, Rorc, Rpp25l, Rps6ka4, Rragc, Rtel1, S100a1, Scrt1, Sec31a, Selp, Shank3, Slc20a2, Slc24a2, Slc25a22, Slc30a3, Slc61a1,
Smad2, Smarcc2, Smim3, Smoc2, Smyd5, Snca, Sncb, Snhg11, Snw1, Sorbs3, Speg, Spred2, Spsb4, Srcap, Srgap2, Srgap3, Srrm4, Ssbp2, Stau1, Supt6, Syp, Syt3, Szrd1, Taok2, Tbcb,
Tcf21, Tcl1b2, Tek, Thbs3, Thtpa, Tmem134, Tmem150a, Tmem167b, Tmem229b, Tmem63b, Tmub1, Tnrc6b, Tob2, Trappc4, Trim28, Trim41, Trip10, Trpc7, Tsc22d4, Tshz3, Tspan17, Tspan3, Tspyl2, Ttbk1, Ttc39c,
Ttll4, Tubb6, Tulp1, Twf2, Txndc15, Ube2c, Ube2l3, Ubqln3, Ubtd1, Ubtf, Usf2, Usp5, Uxt, Vgf, Vps37d, Whr1, Zbtb46, Zc3h12a, Zdhhc5, Zfp704, Zfp865, Zmym4

Regulator: mmu-miR-423-5p
